GLIS3 (Homo sapiens): relations recorded in MSigDB transcription factor motif sets

GLIS3 has its expression controlled by LEF1; MECOM.